# ARHGAP11A

Organism: Homo sapiens
Source: miEAA, miRTarBase mature

microRNAs (35):
hsa-miR-1827, hsa-miR-192-5p, hsa-miR-193b-3p, hsa-miR-19b-3p, hsa-miR-215-5p, hsa-miR-3116, hsa-miR-3622b-5p, hsa-miR-3690, hsa-miR-375-3p, hsa-miR-3929, hsa-miR-4478, hsa-miR-4649-3p, hsa-miR-4797-5p, hsa-miR-485-5p, hsa-miR-508-5p, hsa-miR-5197-5p, hsa-miR-548ag, hsa-miR-548ai, hsa-miR-548ba, hsa-miR-548m, hsa-miR-570-5p, hsa-miR-5702, hsa-miR-6512-3p, hsa-miR-665, hsa-miR-6720-5p,
hsa-miR-6730-5p, hsa-miR-6808-5p, hsa-miR-6840-3p, hsa-miR-6849-3p, hsa-miR-6884-5p, hsa-miR-6893-5p, hsa-miR-7160-5p, hsa-miR-766-3p, hsa-miR-873-5p, hsa-miR-940
